GO term: clathrin-coated endocytic vesicle
Species: Xenopus laevis
Database: Gene Ontology annotations
Description: A clathrin-coated, membrane-bounded intracellular vesicle formed by invagination of the plasma membrane around an extracellular substance.
Identifier: GO:0045334
Parent terms: is a clathrin-coated vesicle; is a endocytic vesicle
Child terms with annotated genes: clathrin-coated endocytic vesicle membrane (3)
Aspect: cellular component
Evidence codes: ISS sequence or structural similarity

Genes annotated directly (1):
- lmbrd1.L (LMBR1 domain containing 1 L homeolog): located in, ISS

Further genes annotated to more specific terms (3):
- ap2s1.L (adaptor related protein complex 2 subunit sigma 1 L homeolog)
- ap2a2.L (adaptor related protein complex 2 subunit alpha 2 L homeolog)
- ap2a1.L (adaptor related protein complex 2 subunit alpha 1 L homeolog)
